Organism: Homo sapiens
Source: Harmonizome
curated annotations of genes with biological processes

## plasma membrane raft distribution
Genes: PTPRC

## plasma lipoprotein particle oxidation
The modification of a lipoprotein by oxidation of one or more amino acids or the lipid group, occurring in the blood plasma. (Gene Ontology, GO_0034441)
Genes: PLA2G7

## negative regulation of nucleotide metabolic process
Any process that stops, prevents, or reduces the frequency, rate or extent of the chemical reactions and pathways involving nucleotides. (Gene Ontology, GO_0045980)
Genes: CDA

## hydroxyproline transport
The directed movement of hydroxyproline into, out of or within a cell, or between cells, by means of some agent such as a transporter or pore. (Gene Ontology, GO_0034589)
Genes: SLC1A4

## abducens nerve formation
The process that gives rise to the abducens nerve. This process pertains to the initial formation of a structure from unspecified parts. The motor function of the abducens nerve is to contract the lateral rectus which results in abduction of the eye. (Gene Ontology, GO_0021599)
Genes: HOXA1, MAFB

## gastric inhibitory peptide signaling pathway
The series of molecular signals generated as a consequence of a gastric inhibitory peptide (GIP) binding to a cell surface receptor. The pathway proceeds with the receptor transmitting the signal to a heterotrimeric G-protein complex and ends with regulation of a downstream cellular process, e.g. transcription. (Gene Ontology, GO_0038192)
Genes: GIP, GIPR

## detection of external biotic stimulus
The series of events in which an external biotic stimulus is detected and converted into a molecular signal. An external biotic stimulus is defined as one caused or produced by a living organism other than the one being stimulated. (Gene Ontology, GO_0098581)
Genes: C4B, CLEC7A, EHHADH

## L-cysteine catabolic process to hypotaurine
Genes: CSAD

## negative regulation of meiotic chromosome separation
Genes: MOS

## cellular response to thyrotropin-releasing hormone
Genes: TSHR

## negative regulation of centrosome cycle
Any process that stops, prevents, or reduces the frequency, rate or extent of the centrosome cycle. (Gene Ontology, GO_0046606)
Genes: CCNF, CENATAC, NPM1, TMEM67

## embryonic skeletal joint morphogenesis
The process in which the anatomical structures of skeletal joints are generated and organized during the embryonic phase. A skeletal joint is the connecting structure between the bones of the skeleton. (Gene Ontology, GO_0060272)
Genes: COL2A1, CTNNB1, NOG, OSR2, OXSR1

## ectodermal digestive tract morphogenesis
Genes: FOXF1

## Golgi reassembly
The reformation of the Golgi following its breakdown and partitioning contributing Golgi inheritance. (Gene Ontology, GO_0090168)
Genes: PDCD10, STK25, VCPIP1, YWHAZ

## hepatocyte proliferation
The multiplication or reproduction of hepatocytes, resulting in the expansion of a cell population. Hepatocytes form the main structural component of the liver. They are specialized epithelial cells that are organized into interconnected plates called lobules. (Gene Ontology, GO_0072574)
Genes: CEBPB, FGL1, IL6, RPS6KA1

## methylglyoxal biosynthetic process
The chemical reactions and pathways resulting in the formation of methylglyoxal, CH3-CO-CHO, the aldehyde of pyruvic acid. (Gene Ontology, GO_0019242)
Genes: TPI1

## ruffle assembly
The aggregation, arrangement and bonding together of a set of components to form a ruffle, a projection at the leading edge of a crawling cell; the protrusions are supported by a microfilament meshwork. The formation of ruffles (also called membrane ruffling) is thought to be controlled by a group of enzymes known as Rho GTPases, specifically RhoA, Rac1 and cdc42. (Gene Ontology, GO_0097178)
Genes: AIF1, AIF1L, ARF6, INPP5K, PIP5K1A, RAC1

## regulation of bleb assembly
Genes: ANLN, P2RX7

## thiamine transport
The directed movement of thiamine into, out of or within a cell, or between cells, by means of some agent such as a transporter or pore. Thiamine is vitamin B1, a water soluble vitamin present in fresh vegetables and meats, especially liver. (Gene Ontology, GO_0015888)
Genes: SLC19A2, SLC19A3, SLC22A1, SLC22A2, SLC35F3

## negative regulation of synaptic vesicle exocytosis
Any process that stops, prevents or reduces the frequency, rate or extent of synaptic vesicle exocytosis. (Gene Ontology, GO_2000301)
Genes: FMR1, RAP1A, RAP1B, RAP1BL

## snoRNA localization
Genes: FBL, NOP58, PIH1D1, PRPF31, ZNHIT3, ZNHIT6

## protein K6-linked deubiquitination
A protein deubiquitination process in which a K6-linked ubiquitin chain, i.e. a polymer of ubiquitin formed by linkages between lysine residues at position 6 of the ubiquitin monomers, is removed from a protein. (Gene Ontology, GO_0044313)
Genes: OTUD3, USP13, USP30

## endosome fission
Genes: CORO1C, TMCC1, WASHC5

## spermidine acetylation
The modification of spermidine by addition of acetyl groups. (Gene Ontology, GO_0032918)
Genes: SAT1, SLC38A2

## regulation of polysaccharide metabolic process
Any process that modulates the frequency, rate or extent of the chemical reactions and pathways involving polysaccharides. (Gene Ontology, GO_0032881)
Genes: GCGR, KHK, RUBCNL

## thymine transport
Genes: SLC29A1, SLC29A2

## negative regulation of protein deubiquitination
Any process that decreases the frequency, rate or extent of protein deubiquitination. Protein deubiquitination is the removal of one or more ubiquitin groups from a protein. (Gene Ontology, GO_0090086)
Genes: PARK7, TRIM21, UBXN1

## caveolin-mediated endocytosis
An endocytosis process that begins when material is taken up into plasma membrane caveolae, which then pinch off to form endocytic caveolar carriers. (Gene Ontology, GO_0072584)
Genes: CAV1, MAPK1, MAPK3, MYL1, PACSIN2

## heterochromatin boundary formation
Genes: TRIP12, UBR5

## response to melanocyte-stimulating hormone
Genes: MC4R, POMC, SLC24A4


Collection: GO Biological Process Annotations 2023
